# negative regulation of cortisol biosynthetic process

Organism: Bos taurus
Source: Gene Ontology annotations
Aspect: biological process
Evidence codes: IEA electronic annotation

Any process that stops, prevents, or reduces the frequency, rate or extent of cortisol biosynthetic process.

Genes annotated directly (2):
- BMP5 (bone morphogenetic protein 5): involved in, IEA
- DKK3 (dickkopf WNT signaling pathway inhibitor 3): involved in, IEA

Identifier: GO:2000065
Synonyms: negative regulation of cortisol biosynthesis; negative regulation of cortisol formation; negative regulation of cortisol synthesis
Parent terms: is a negative regulation of glucocorticoid biosynthetic process; is a negative regulation of alcohol biosynthetic process; is a regulation of cortisol biosynthetic process
Regulates: negatively regulates cortisol biosynthetic process
